# MANEB

Organism: Homo sapiens
Source: DSigDB
Evidence: PubChem bioassay activity

Targets (2):
- NR1H4 (nuclear receptor subfamily 1 group H member 4)
- NFE2L2 (NFE2 like bZIP transcription factor 2): Ratio Potency (uM) 1.86034 uM; Potency 6.859 uM; Potency 27.306 uM; Potency 30.6379 uM
